Organism: Homo sapiens
Source: SMPDB, Enrichment Map gene sets

Genes (31):
ATP1A1, SLC3A1, SLC22A6, ATP1B4, SLC6A20, SLC12A1, SCNN1D, SLC22A2, SLC7A7, SLC7A8, SCNN1G, SCNN1A, SCNN1B, FXYD2, ATP1B2, CLCNKA, ATP1A3, ATP1B3, SLC3A2, SLC7A6, SLC12A6, SLC7A5, ATP1A2, SLC14A2, SLC12A3,
ATP1A4, SLC7A9, SLC1A1, ATP1B1, SLC38A4, NR3C2

Pathway: Eplerenone Action Pathway
Identifier: SMP0000135
